granulocyte chemotaxis
Canis lupus familiaris, Gene Ontology annotations

The movement of a granulocyte in response to an external stimulus.

Identifier: GO:0071621
Parent terms: is a leukocyte chemotaxis; is a granulocyte migration
Child terms with annotated genes: neutrophil chemotaxis (26); eosinophil chemotaxis (19)
Aspect: biological process
Evidence codes: IEA electronic annotation; ISS sequence or structural similarity

Genes annotated directly (3):
- ADGRE2 (adhesion G protein-coupled receptor E2): involved in, ISS
- ANXA1 (annexin A1): involved in, IEA
- CCL3 (chemokine (C-C motif) ligand 3): involved in, ISS

Further genes annotated to more specific terms (42):
S100A9, FCER1G, PPBP, A0A8I3N5L4, CCL13, CKLF, CXCL10, LOC480601, CCL1, CCL5, AGTR2, CCL2, A0A8I3SA57, LOC106557449, CCL28, CX3CL1, CCL19, PIKFYVE, CCL22, AGTR1, CCL4, A0A8I3MUT0, CXCL8, CCL26, CCL16,
CCL21, CXADR, CXCL13, CCL7, LGALS3, TREM1, JAML, ITGB2, GBF1, SRP54, LOC119881359, SYK, CCL24, CCL8, CCL25, CXCR2, SCG2
